# Lichen Striatus

Organism: Homo sapiens
Source: Harmonizome dataset DisGeNET Gene-Disease Associations
Set type: disease
Association: gene-disease associations curated from genetic association studies
Measurement: genetic association by data aggregation from genome-wide association and other genetic association studies

Genes (7):
ABCB6, C4BPA, CARD14, IKBKG, IL6, PRDX2, PRNP

Link: https://www.disgenet.org/browser/0/1/0/C0263374
